# regulation of DNA-templated transcription

Organism: Homo sapiens
Source: Harmonizome dataset GO Biological Process Annotations 2025
Set type: biological process
Association: gene-biological process associations from curated gene annotations
Measurement: association by literature curation

Genes (2140):
ABL1, ACTL6A, ACTL6B, ACTR5, ACTR6, ACTR8, ACTRT1, ACVR1, ACVR1B, ACVR2B, ACVRL1, ADIPOQ, ADNP, AEBP1, AEBP2, AFAP1L2, AGXT, AHR, AHRR, AIRE, AJUBA, AKAP17A, ALX1, ALX3, ALX4,
ANHX, ANKRD1, ANKRD2, ANKRD49, ANXA4, APBB1, APBB2, APBB3, APOE, APP, AREG, ARGFX, ARHGEF11, ARID1A, ARID1B, ARID2, ARID3A, ARID3B, ARID3C, ARID4A, ARID4B, ARID5A, ARID5B, ARNT2, ARRB1,
ARX, ASCC1, ASCC2, ASCL1, ASCL3, ASCL4, ASCL5, ASH1L, ASPH, ATAD2, ATF3, ATF4, ATF5, ATF6, ATF6B, ATF7, ATF7IP, ATF7IP2, ATMIN, ATOH7, ATOH8, ATP1B4, ATP2B4, ATP8B1, ATRX,
ATXN1, ATXN7, ATXN7L3, BACH2, BAHD1, BAMBI, BARD1, BARHL1, BARHL2, BARX1, BARX2, BASP1, BATF, BATF2, BATF3, BAZ1A, BAZ1B, BAZ2A, BAZ2B, BBS7, BBX, BCL10, BCL11A, BCL3, BCL6,
BCL7A, BCL7B, BCL7C, BCLAF1, BCOR, BEND5, BHLHA9, BHLHE40, BHLHE41, BICRA, BICRAL, BIRC5, BLM, BLOC1S2, BMAL1, BMAL2, BMP10, BMP2, BMP4, BMP7, BNC1, BNC2, BPTF, BRCA1, BRCA2,
BRD1, BRD2, BRD3, BRD4, BRD7, BRD8, BRD9, BRDT, BRF2, BRIP1, BRMS1L, BRPF3, BRWD1, BRWD3, BSX, BTAF1, BTG1, BTRC, BUB1B-PAK6, CALCA, CALCOCO1, CALR, CAMK2D, CAMK4, CAMKK2,
CAMTA1, CAMTA2, CAND2, CAPN3, CARM1, CASZ1, CBFA2T2, CBFA2T3, CBFB, CBX3, CBX4, CBX5, CBY1, CC2D1A, CC2D1B, CCAR2, CCDC169-SOHLH2, CCDC85B, CCNH, CD38, CD4, CD74, CD80, CD86, CDC5L,
CDK11A, CDK11B, CDK2AP1, CDK5, CDK5R1, CDK5RAP2, CDKN1B, CDKN1C, CDKN2A, CDX1, CDX2, CDX4, CEBPA, CEBPB, CEBPD, CEBPE, CEBPG, CELSR2, CENPF, CEP290, CHD3, CHD4, CHD6, CHD7, CHD8,
CHEK2, CIAO1, CIART, CIC, CIITA, CIPC, CIRSR, CITED1, CITED2, CLOCK, CNBP, CNOT2, CNOT7, COL1A1, COMMD7, CPHXL, CPHXL2, CRABP2, CREB1, CREB3L1, CREB3L2, CREB3L3, CREB3L4, CREB5, CREBBP,
CREBL2, CREBRF, CREBZF, CREG1, CREM, CRK, CRLF3, CRX, CRY1, CRY2, CRYAB, CSF2, CSRNP1, CSRNP2, CSRNP3, CTBP1, CTBP2, CTCF, CTCFL, CTDSP1, CTNNB1, CUX1, CUX2, CXXC1, DAB2IP,
DACH1, DACH2, DAND5, DAPK3, DAXX, DBX1, DBX2, DDIT3, DDX17, DDX5, DEAF1, DEDD2, DEK, DENND4A, DEPDC1, DGKQ, DHX36, DHX9, DIDO1, DKK3, DLX1, DLX2, DLX3, DLX4, DLX5,
DLX6, DMAP1, DMBX1, DMRT1, DMRT2, DMRT3, DMRTA1, DMRTA2, DMRTB1, DMTF1, DNAJC2, DNM2, DNMT3A, DNMT3L, DPEP2, DPEP3, DPF1, DPF2, DPF3, DPRX, DR1, DRGX, DTX3L, DUX1, DUX3,
DUX4, DUX5, DUXA, DUXB, DVL1, DVL2, DVL3, DYRK1A, DYRK1B, E2F1, E2F2, E2F3, E2F4, E2F5, E2F6, E2F7, E2F8, E4F1, EBF1, EBF2, EBF3, EBF4, EDF1, EDRF1, EED,
EFEMP1, EGF, EGR1, EGR2, EGR3, EGR4, EHF, EHMT1, EID1, EID2, EID2B, ELAVL2, ELF2, ELF3, ELF4, ELF5, ELK4, ELOA, ELOA2, ELOC, ELOF1, ELP2, ELP3, ELP4, EMX1,
EMX2, EN1, EN2, ENG, ENO1, ENY2, EOMES, EP300, EP400, EPAS1, EPC1, EPC2, EPOP, EPX, ERBB4, ERC1, ERCC2, ERCC6, EREG, ERG, ERN2, ESR1, ESR2, ESRRA, ESRRB,
ESRRG, ESX1, ETF1, ETS1, ETS2, ETV1, ETV2, ETV3, ETV3L, ETV4, ETV5, ETV6, ETV7, EVX1, EVX2, EZH2, F2R, FAM170A, FANK1, FBXL19, FBXW11, FERD3L, FEV, FEZF1, FIGLA,
FLII, FOS, FOSB, FOSL1, FOSL2, FOXA1, FOXA2, FOXA3, FOXB1, FOXB2, FOXC1, FOXC2, FOXD1, FOXD2, FOXD3, FOXD4, FOXD4L1, FOXD4L3, FOXD4L4, FOXD4L5, FOXD4L6, FOXE1, FOXE3, FOXF1, FOXF2,
FOXG1, FOXH1, FOXI1, FOXI2, FOXI3, FOXJ1, FOXJ2, FOXJ3, FOXK1, FOXK2, FOXL1, FOXL2, FOXL3, FOXM1, FOXN1, FOXN2, FOXN3, FOXN4, FOXO1, FOXO3, FOXO3B, FOXO4, FOXO6, FOXP1, FOXP2,
FOXP3, FOXP4, FOXQ1, FOXR1, FOXS1, FSTL3, FUBP1, FUBP3, FUS, FZD1, FZD2, FZD4, FZD7, FZR1, GABPA, GAS6, GATA1, GATA3, GATA4, GATA6, GATAD2A, GATAD2B, GBX1, GBX2, GCLC,
GCM1, GCM2, GDF2, GDF6, GDF7, GDNF, GFI1, GFI1B, GLI1, GLI2, GLI3, GLI4, GLIS1, GLIS2, GLIS3, GLRX2, GMEB1, GMEB2, GMNN, GON4L, GPATCH3, GPBP1, GPBP1L1, GPS2, GRHL1,
GRHL2, GRHL3, GSC, GSC2, GTF2H1, GTF2H2, GTF2H2C, GTF2IRD1, GZF1, HAND1, HAND2, HAS3, HAVCR2, HBP1, HCFC1, HCFC2, HCLS1, HDAC1, HDAC10, HDAC2, HDAC3, HDAC4, HDAC5, HDAC6, HDAC9,
HDX, HELT, HES2, HES3, HES4, HES5, HES6, HES7, HESX1, HEXIM2, HEY1, HEY2, HEYL, HHEX, HIC1, HIC2, HIF1A, HIF3A, HINFP, HINT1, HIRA, HIVEP1, HIVEP2, HIVEP3, HLA-DRB1,
HLF, HMBOX1, HMG20A, HMGA1, HMGA2, HMGB1, HMGB2, HMGB4, HMGN5, HMOX1, HMX1, HMX2, HMX3, HNF1A, HNF1B, HNF4G, HNRNPAB, HNRNPD, HNRNPK, HNRNPL, HOMEZ, HOPX, HOXA1, HOXA10, HOXA11,
HOXA13, HOXA2, HOXA3, HOXA5, HOXA6, HOXA7, HOXA9, HOXB1, HOXB13, HOXB2, HOXB3, HOXB5, HOXB6, HOXB7, HOXB8, HOXB9, HOXC10, HOXC11, HOXC13, HOXC5, HOXC6, HOXC8, HOXC9, HOXD1, HOXD10,
HOXD11, HOXD13, HOXD3, HOXD8, HOXD9, HP1BP3, HR, HRAS, HSD17B4, HSF1, HSPA8, HTATIP2, ID1, ID2, ID3, ID4, IFI16, IFNA2, IFNG, IFNK, IFNL1, IGF1, IGF2, IGSF1, IKBKB,
IKZF1, IKZF2, IKZF3, IKZF4, IKZF5, IL10, IL1B, IL31RA, IL4, IL6, ILF2, ILF3, ILK, ING1, ING3, ING4, ING5, INHBA, INO80, INO80B, INO80C, INO80D, INO80E, INPP5K, INS,
INSR, IRF1, IRF2, IRF2BP1, IRF2BP2, IRF3, IRF4, IRF5, IRF6, IRF7, IRF8, IRF9, IRX1, IRX2, IRX3, IRX4, IRX5, IRX6, ISX, JADE1, JADE2, JADE3, JDP2, JMJD1C, JMJD6,
JMY, JPH2, JUN, JUND, KANSL1, KANSL2, KANSL3, KARS1, KAT14, KAT2A, KAT2B, KAT5, KAT6A, KAT6B, KAT7, KAT8, KCNH2, KCNH8, KCTD1, KCTD15, KDM1A, KDM2A, KDM2B, KDM3A, KDM3B,
KDM4A, KDM5A, KDM5B, KDM5C, KDM5D, KDM7A, KDM8, KHDRBS1, KHSRP, KLF1, KLF10, KLF11, KLF12, KLF13, KLF14, KLF15, KLF16, KLF17, KLF18, KLF2, KLF3, KLF4, KLF5, KLF6, KLF7,
KLF8, KLF9, KMT2A, KMT2B, KMT2D, KMT2E, KMT5A, L3MBTL1, L3MBTL2, L3MBTL3, L3MBTL4, LANCL2, LBHD1, LBX1, LBX2, LCOR, LCORL, LDB2, LEF1, LEUTX, LHX1, LHX2, LHX3, LHX4, LHX5,
LHX6, LHX8, LHX9, LIMD1, LIMS1, LIN54, LIN9, LMX1A, LMX1B, LNC-LBCS, LOC102724023, LOC122539214, LOC124905412, LOC390937, LOXL2, LOXL3, LRP5, LRP6, LRRFIP1, LYL1, MAD2L2, MAEL, MAF, MAFA, MAFB,
MAFF, MAFG, MAFK, MAGED1, MAGEL2, MAGI1, MAMLD1, MAMSTR, MAP2K1, MAP2K2, MAP2K3, MAP2K7, MAP3K10, MAP3K12, MAP3K5, MAPK14, MAPRE3, MAX, MAZ, MBD1, MBD3L2, MBD4, MBIP, MBTD1, MCRS1,
MDFI, MDFIC, MDFIC2, MDM2, MDM4, MEAF6, MECOM, MECP2, MED12, MED13, MED14, MED16, MED17, MED20, MED21, MED23, MED24, MED26, MED27, MED29, MED30, MED31, MED4, MED6, MED7,
MED8, MEF2C, MEIOSIN, MEN1, MEOX1, MEOX2, MESP1, MESP2, METTL4, MGA, MIA3, MIDEAS, MIER1, MITF, MIXL1, MKX, MLF1, MLF2, MLLT1, MLLT10, MLLT11, MLLT3, MLLT6, MLXIP, MLXIPL,
MNAT1, MNT, MORF4L1, MORF4L2, MRGBP, MRPL12, MSANTD1, MSGN1, MSL1, MSL2, MSL3, MSTN, MSX1, MSX2, MT3, MTA1, MTA2, MTA3, MTDH, MTERF3, MTRES1, MUSK, MXD1, MXD3, MXD4,
MXI1, MYB, MYBBP1A, MYBL1, MYC, MYCBP, MYCL, MYCN, MYF5, MYF6, MYNN, MYOCD, MYOD1, MYPOP, MYRF, MYRFL, MYT1, MYT1L, MZF1, NAA15, NAA16, NAB1, NAB2, NACC1, NACC2,
NANOG, NANOGNB, NANOGP8, NANOS1, NAT14, NCOA1, NCOA2, NCOA6, NCOA7, NCOR1, NCOR2, NDP, NDUFA13, NEK4, NEUROD1, NEUROD2, NEUROG1, NEUROG3, NFATC1, NFATC2, NFATC3, NFE2, NFE2L1, NFE2L2, NFE2L3,
NFIA, NFIB, NFIL3, NFILZ, NFIX, NFKB1, NFKB2, NFRKB, NFXL1, NFYA, NFYB, NFYC, NHLH1, NHLH2, NIBAN2, NIF3L1, NKAP, NKRF, NKX1-1, NKX1-2, NKX2-1, NKX2-2, NKX2-3, NKX2-4, NKX2-5,
NKX2-6, NKX2-8, NKX3-1, NKX3-2, NKX6-1, NKX6-2, NKX6-3, NLK, NME2, NMNAT1, NOBOX, NONO, NOTCH1, NOTCH4, NOTO, NPAS1, NPAS2, NPAS3, NPAS4, NPAT, NPM1, NR0B1, NR0B2, NR1D1, NR1D2,
NR1H2, NR1H3, NR1H4, NR1I2, NR2C1, NR2C2, NR2F2, NR3C1, NR3C2, NR4A1, NR4A2, NR4A3, NR5A1, NR5A2, NR6A1, NRF1, NRG1, NRL, NSD1, NSD2, NSD3, NTN1, NTN3, NUP62, NUP85,
NUPR2, OGG1, OGT, ONECUT1, ONECUT2, ONECUT3, OR7D2, OSR2, OTX1, OTX2, OVOL1, OVOL2, OVOL3, PA2G4, PARP1, PARP9, PASD1, PATZ1, PAX1, PAX2, PAX3, PAX4, PAX5, PAX6, PAX7,
PAX8, PAX9, PBRM1, PBX4, PBXIP1, PCBD2, PCBP2, PCBP3, PCBP4, PCGF1, PCGF3, PCGF5, PCGF6, PDCD4, PDGFB, PDHX, PEDS1, PEG3, PER1, PER2, PERM1, PEX14, PFDN5, PGBD1, PGR,
PHB1, PHB2, PHC1, PHC2, PHC3, PHF10, PHF12, PHF2, PHF20, PHF20L1, PHF3, PHF5A, PHF8, PHIP, PHOX2A, PHOX2B, PIAS1, PIAS2, PIAS3, PIAS4, PICALM, PIM2, PITHD1, PITX1, PITX2,
PITX3, PKMYT1, PKN1, PLAG1, PLAGL2, PLCB1, PML, PMP22, POFUT1, POLR2A, POLR2K, POLR2L, POLR3C, POLR3F, POLR3G, POTEF, POU1F1, POU2F1, POU2F2, POU2F3, POU3F1, POU3F2, POU3F3, POU3F4, POU4F1,
POU4F2, POU4F3, POU5F1, POU5F1B, POU5F2, POU6F1, POU6F2, PPARA, PPARD, PPARG, PPARGC1A, PPARGC1B, PPIE, PPM1A, PPM1F, PPP1R13L, PPP3CB, PQBP1, PRAME, PRDM1, PRDM10, PRDM11, PRDM14, PRDM15, PRDM16,
PRDM2, PRDM5, PRDM8, PRICKLE1, PRKAA1, PRKAR1A, PRKCB, PRKCQ, PRMT1, PRMT2, PRMT3, PRMT5, PRMT6, PRMT7, PRMT8, PRMT9, PROP1, PROX1, PROX2, PRR7, PRRX1, PRRX2, PSEN1, PSMC5, PSMD10,
PSMD9, PSPC1, PSRC1, PTF1A, PTP4A3, PTPRK, PURA, PURB, PURG, PYHIN1, QARS1, QRICH1, RAD21, RARA, RAX, RAX2, RB1, RBAK-RBAKDN, RBBP4, RBBP7, RBBP8, RBFOX2, RBM15, RBM15B, RBM23,
RBPJ, RCOR1, RCOR2, RCOR3, RELA, REPIN1, REST, RET, REXO4, RFX1, RFX2, RFX3, RFX4, RFX5, RFX6, RFX7, RFX8, RFXAP, RGMB, RHOG, RHOH, RHOXF1, RHOXF2, RHOXF2B, RING1,
RIOX1, RIPPLY1, RLF, RLIM, RNASE12, RNASEH2A, RNF10, RNF14, RNF187, RNF20, RNF4, RNF6, RORA, RORB, RORC, RPL6, RPS6KA1, RPS6KA4, RPS6KA5, RREB1, RRP8, RSF1, RUNX1, RUNX1T1, RUNX2,
RUNX3, RUVBL1, RUVBL2, RXRA, RXRB, RYBP, SAFB, SAFB2, SALL1, SALL2, SALL3, SALL4, SAMD11, SAMD7, SAP18, SAP30, SAP30L, SATB1, SATB2, SBNO1, SBNO2, SCAF1, SCMH1, SCML1, SCML2,
SCML4, SCRT1, SCRT2, SCX, SEBOX, SEC14L2, SERTAD3, SET, SETBP1, SETD3, SETD5, SETD7, SETDB2, SF3B3, SF3B5, SFMBT1, SFMBT2, SFPQ, SFR1, SFRP1, SFRP2, SFRP5, SGF29, SHC1, SHH,
SHOX, SHOX2, SIM1, SIM2, SIN3A, SIRT1, SIRT2, SIRT7, SIX1, SIX2, SIX3, SIX4, SIX5, SIX6, SKAP1, SKIDA1, SKOR1, SKOR2, SLC25A37, SLC2A4RG, SLC39A8, SLTM, SMAD1, SMAD2, SMAD3,
SMAD4, SMAD5, SMAD6, SMAD7, SMAD9, SMARCA1, SMARCA2, SMARCA4, SMARCA5, SMARCAL1, SMARCB1, SMARCC1, SMARCC2, SMARCD1, SMARCD2, SMARCD3, SMARCE1, SMIM29, SMIM44, SMURF2, SNAI1, SNAI2, SNAI3, SNF8, SNW1,
SNX5, SNX6, SOD2, SOS1, SOST, SOX1, SOX10, SOX13, SOX14, SOX15, SOX17, SOX18, SOX2, SOX21, SOX30, SOX4, SOX5, SOX6, SOX7, SOX8, SOX9, SP100, SP140, SP140L, SP2,
SP3, SP4, SP5, SP6, SP7, SP8, SP9, SPDEF, SPI1, SPIB, SPIC, SPIN2A, SPIN2B, SPIN3, SPIN4, SPINDOC, SPNS1, SPOCD1, SPTY2D1, SRCAP, SREBF1, SREBF2, SRRT, SRSF10, SRY,
SS18, SS18L1, SSBP2, SSX2, STAT1, STAT2, STAT3, STAT4, STAT5A, STAT5B, STAT6, STOX1, STOX2, STRA8, STRN3, SUB1, SUDS3, SUFU, SUMO1, SUMO4, SUPT20H, SUPT20HL1, SUPT20HL2, SUPT3H, SUPT4H1,
SUPT7L, SUV39H1, SUV39H2, TADA1, TADA2A, TADA2B, TADA3, TAF10, TAF12, TAF15, TAF1L, TAF2, TAF4, TAF5, TAF5L, TAF6, TAF6L, TAF7, TAF9, TAL1, TAL2, TARBP1, TASP1, TBL1X, TBL1XR1,
TBL1Y, TBR1, TBX1, TBX10, TBX15, TBX18, TBX19, TBX2, TBX20, TBX21, TBX22, TBX3, TBX4, TBX5, TBX6, TBXT, TCEA2, TCEA3, TCEAL7, TCEANC, TCEANC2, TCF12, TCF15, TCF20, TCF21,
TCF23, TCF24, TCF7, TCF7L1, TCF7L2, TCFL5, TEAD1, TEAD2, TEAD3, TEAD4, TEF, TENM1, TERF2IP, TESC, TESMIN, TFAM, TFAP2A, TFAP2B, TFAP2C, TFAP4, TFCP2, TFCP2L1, TFDP1, TFDP2, TFDP3,
TFE3, TFEB, TFEC, TFPT, TGFB1, TGFB1I1, TGFB3, TGFBR1, TGFBRAP1, TGIF2, THAP1, THAP11, THAP7, THRA, THRAP3, TIAL1, TIMELESS, TLE1, TLE2, TLE5, TLX1, TLX2, TLX3, TMPRSS6, TNF,
TNFRSF4, TNFSF4, TNIP1, TNIP2, TNIP3, TNNI2, TNP1, TOX, TOX2, TOX3, TOX4, TP53, TP53BP1, TP53INP1, TP53INP2, TP63, TP73, TPRX2, TRAF6, TRAK1, TRERF1, TRIB3, TRIM16, TRIM22, TRIM28,
TRIM33, TRIM44, TRIP4, TRPS1, TRRAP, TSC22D4, TSFM, TSHZ1, TSHZ2, TSHZ3, TTC21B, TULP3, TWIST1, TWIST2, UBE2I, UBE2L3, UBE2V1, UBP1, UCHL5, UIMC1, URI1, USF1, USF2, USP13, USP21,
USP22, UTF1, UTP4, VAX1, VAX2, VDR, VEGFA, VENTX, VEZF1, VGLL1, VGLL2, VGLL3, VGLL4, VHL, VPS72, VRTN, VSX1, VSX2, WAC, WBP2, WBP2NL, WDR5, WIZ, WNT1, WNT11,
WNT3A, WNT4, WNT5A, WNT7A, WT1, WTIP, WWC1, WWC2, WWC3, WWP1, WWP2, WWTR1, XBP1, XCL1, XPC, XRCC5, XRCC6, YAF2, YAP1, YBX1, YEATS2, YEATS4, YWHAH, YWHAQ, YY1,
YY2, ZBED1, ZBED3, ZBED6, ZBTB10, ZBTB11, ZBTB14, ZBTB16, ZBTB18, ZBTB21, ZBTB22, ZBTB24, ZBTB3, ZBTB33, ZBTB38, ZBTB4, ZBTB40, ZBTB41, ZBTB42, ZBTB43, ZBTB46, ZBTB47, ZBTB48, ZBTB5, ZBTB7A,
ZBTB7B, ZBTB7C, ZBTB8A, ZBTB8B, ZBTB9, ZC3H8, ZEB1, ZEB2, ZFAT, ZFHX2, ZFHX3, ZFHX4, ZFP1, ZFP14, ZFP2, ZFP28, ZFP3, ZFP30, ZFP37, ZFP41, ZFP42, ZFP57, ZFP62, ZFP69, ZFP69B,
ZFP82, ZFP90, ZFP91, ZFP92, ZFPL1, ZFPM1, ZFPM2, ZFTA, ZFX, ZFY, ZGLP1, ZGPAT, ZHX1, ZHX2, ZHX3, ZIC1, ZIC2, ZIC3, ZIC4, ZIC5, ZIK1, ZIM2, ZIM3, ZKSCAN1, ZKSCAN2,
ZKSCAN3, ZKSCAN4, ZKSCAN5, ZKSCAN7, ZKSCAN8, ZMIZ1, ZMIZ2, ZMYM2, ZMYND11, ZMYND15, ZNF10, ZNF100, ZNF101, ZNF107, ZNF112, ZNF114, ZNF117, ZNF12, ZNF121, ZNF124, ZNF132, ZNF133, ZNF135, ZNF136, ZNF138,
ZNF14, ZNF140, ZNF141, ZNF142, ZNF143, ZNF146, ZNF148, ZNF154, ZNF16, ZNF160, ZNF165, ZNF169, ZNF17, ZNF174, ZNF177, ZNF18, ZNF180, ZNF181, ZNF184, ZNF189, ZNF19, ZNF195, ZNF197, ZNF2, ZNF202,
ZNF205, ZNF208, ZNF211, ZNF212, ZNF213, ZNF215, ZNF217, ZNF219, ZNF22, ZNF221, ZNF224, ZNF225, ZNF226, ZNF227, ZNF229, ZNF23, ZNF232, ZNF236, ZNF239, ZNF24, ZNF248, ZNF25, ZNF250, ZNF251, ZNF253,
ZNF254, ZNF256, ZNF257, ZNF260, ZNF263, ZNF266, ZNF267, ZNF268, ZNF273, ZNF274, ZNF275, ZNF276, ZNF28, ZNF280A, ZNF280B, ZNF280C, ZNF280D, ZNF281, ZNF282, ZNF283, ZNF284, ZNF286A, ZNF287, ZNF292, ZNF296,
ZNF3, ZNF30, ZNF300, ZNF302, ZNF304, ZNF311, ZNF316, ZNF317, ZNF318, ZNF319, ZNF32, ZNF320, ZNF322, ZNF324, ZNF324B, ZNF326, ZNF329, ZNF331, ZNF333, ZNF334, ZNF337, ZNF33A, ZNF33B, ZNF34, ZNF341,
ZNF343, ZNF345, ZNF347, ZNF35, ZNF350, ZNF354A, ZNF354B, ZNF354C, ZNF358, ZNF362, ZNF367, ZNF37A, ZNF382, ZNF383, ZNF384, ZNF391, ZNF394, ZNF395, ZNF396, ZNF397, ZNF398, ZNF404, ZNF410, ZNF415, ZNF416,
ZNF417, ZNF418, ZNF419, ZNF420, ZNF423, ZNF425, ZNF426, ZNF429, ZNF43, ZNF430, ZNF431, ZNF433, ZNF436, ZNF438, ZNF439, ZNF44, ZNF440, ZNF441, ZNF442, ZNF443, ZNF444, ZNF445, ZNF446, ZNF449, ZNF454,
ZNF460, ZNF461, ZNF467, ZNF470, ZNF471, ZNF473, ZNF479, ZNF48, ZNF480, ZNF483, ZNF484, ZNF485, ZNF486, ZNF487, ZNF488, ZNF490, ZNF491, ZNF492, ZNF493, ZNF496, ZNF497, ZNF500, ZNF501, ZNF502, ZNF503,
ZNF506, ZNF510, ZNF514, ZNF516, ZNF517, ZNF518A, ZNF518B, ZNF519, ZNF521, ZNF524, ZNF527, ZNF528, ZNF529, ZNF530, ZNF534, ZNF536, ZNF540, ZNF541, ZNF543, ZNF544, ZNF546, ZNF547, ZNF548, ZNF549, ZNF550,
ZNF551, ZNF552, ZNF554, ZNF555, ZNF556, ZNF557, ZNF558, ZNF559, ZNF560, ZNF561, ZNF562, ZNF563, ZNF564, ZNF565, ZNF566, ZNF567, ZNF568, ZNF569, ZNF57, ZNF570, ZNF571, ZNF573, ZNF574, ZNF575, ZNF577,
ZNF578, ZNF579, ZNF580, ZNF581, ZNF582, ZNF583, ZNF584, ZNF585A, ZNF585B, ZNF586, ZNF587, ZNF587B, ZNF594, ZNF595, ZNF596, ZNF597, ZNF599, ZNF600, ZNF606, ZNF607, ZNF608, ZNF609, ZNF610, ZNF611, ZNF613,
ZNF614, ZNF615, ZNF616, ZNF619, ZNF620, ZNF621, ZNF623, ZNF624, ZNF625, ZNF626, ZNF627, ZNF628, ZNF629, ZNF630, ZNF639, ZNF641, ZNF644, ZNF646, ZNF648, ZNF649, ZNF652, ZNF653, ZNF654, ZNF655, ZNF658,
ZNF66, ZNF660, ZNF662, ZNF664, ZNF665, ZNF667, ZNF668, ZNF669, ZNF670, ZNF671, ZNF672, ZNF674, ZNF675, ZNF676, ZNF677, ZNF678, ZNF679, ZNF680, ZNF681, ZNF682, ZNF683, ZNF684, ZNF689, ZNF69, ZNF691,
ZNF692, ZNF695, ZNF696, ZNF697, ZNF699, ZNF7, ZNF70, ZNF700, ZNF701, ZNF703, ZNF704, ZNF705A, ZNF705B, ZNF705D, ZNF705G, ZNF706, ZNF707, ZNF709, ZNF71, ZNF710, ZNF711, ZNF713, ZNF714, ZNF716, ZNF717,
ZNF718, ZNF721, ZNF723, ZNF724, ZNF727, ZNF728, ZNF729, ZNF730, ZNF732, ZNF735, ZNF736, ZNF737, ZNF74, ZNF740, ZNF746, ZNF749, ZNF75A, ZNF75D, ZNF76, ZNF761, ZNF763, ZNF764, ZNF765, ZNF766, ZNF768,
ZNF77, ZNF770, ZNF771, ZNF772, ZNF773, ZNF774, ZNF775, ZNF776, ZNF777, ZNF778, ZNF780A, ZNF780B, ZNF782, ZNF784, ZNF785, ZNF786, ZNF787, ZNF789, ZNF79, ZNF790, ZNF791, ZNF792, ZNF793, ZNF799, ZNF80,
ZNF805, ZNF808, ZNF81, ZNF813, ZNF814, ZNF816, ZNF821, ZNF823, ZNF827, ZNF829, ZNF83, ZNF835, ZNF836, ZNF837, ZNF841, ZNF844, ZNF845, ZNF846, ZNF85, ZNF850, ZNF852, ZNF853, ZNF860, ZNF865, ZNF875,
ZNF878, ZNF879, ZNF880, ZNF883, ZNF888, ZNF891, ZNF892, ZNF90, ZNF91, ZNF92, ZNF93, ZNF98, ZNF99, ZNHIT1, ZNHIT3, ZP3, ZSCAN1, ZSCAN10, ZSCAN12, ZSCAN16, ZSCAN18, ZSCAN2, ZSCAN20, ZSCAN21, ZSCAN22,
ZSCAN23, ZSCAN25, ZSCAN26, ZSCAN29, ZSCAN30, ZSCAN32, ZSCAN4, ZSCAN5A, ZSCAN5B, ZSCAN5C, ZSCAN9, ZXDA, ZXDB, ZXDC, ZZZ3

Link: http://amigo.geneontology.org/amigo/term/GO:0006355
